negative regulation of toll-like receptor 4 signaling pathway (GO:0034144)
Mus musculus, miEAA, GO Annotations indirect mature

microRNAs (12):
mmu-miR-340-5p, mmu-miR-129-5p, mmu-miR-3084-3p, mmu-miR-3110-5p, mmu-miR-34a-5p, mmu-miR-5101, mmu-miR-758-3p, mmu-miR-669b-5p, mmu-miR-136-5p, mmu-miR-149-5p, mmu-miR-223-3p, mmu-miR-181a-5p
